xanthosine catabolic process
Escherichia coli K-12, Gene Ontology annotations

The chemical reactions and pathways resulting in the breakdown of xanthosine.

Identifier: GO:1903228
Synonyms: xanthosine breakdown; xanthosine catabolism; xanthosine degradation
Parent terms: is a purine ribonucleoside catabolic process
Aspect: biological process
Evidence codes: IMP mutant phenotype

Genes annotated directly (1):
- xapA (xanthosine phosphorylase): acts upstream of or within, IMP PMID:7559336
